Organism: Homo sapiens
Source: Harmonizome dataset HMDB Metabolites of Enzymes
Set type: metabolite
Association: protein-metabolite associations by manual literature curation
Measurement: association by literature curation

Genes (34):
APOC3 CEL PNPLA4 DGAT1 APOE PNPLA3 MOGAT2 MOGAT1 P4HB LIPC LIPA MGLL CPT1A MOGAT3 CPT1B LIPG LPL LIPE PNLIPRP2 MTTP CES1 PNLIPRP1 DGAT2 CETP APOA4
PLB1 PNLIP APOA1 APOB LIPF SLC27A1 CD36 APOA5 CPT2

Set: TG(15:0/20:2n6/22:5(4Z,7Z,10Z,13Z,16Z))
Link: http://www.hmdb.ca/metabolites/HMDB43474
